# Rhbdf2

Organism: Mus musculus
Source: miEAA, NPInter mature

microRNAs (15):
mmu-miR-1907, mmu-miR-195a-5p, mmu-miR-15b-3p, mmu-miR-1193-3p, mmu-miR-497a-5p, mmu-miR-491-5p, mmu-miR-15a-3p, mmu-miR-107-3p, mmu-miR-6539, mmu-miR-763, mmu-miR-128-3p, mmu-miR-1968-5p, mmu-miR-322-3p, mmu-miR-103-3p, mmu-miR-16-1-3p
